Compound: DIMINAZENE
Species: Homo sapiens
Database: Probes & Drugs

Targets (8):
- ACE2 (angiotensin converting enzyme 2): biochemical pActivity 5.09
- AOC1 (amine oxidase copper containing 1): cellular pActivity 7.89
- ASIC1 (acid sensing ion channel subunit 1): blocker; biochemical pActivity 6.5; cellular pActivity 4.25
- ASIC2 (acid sensing ion channel subunit 2): blocker; biochemical pActivity 6.1
- ASIC3 (acid sensing ion channel subunit 3): blocker; biochemical pActivity 6.5
- FURIN (furin, paired basic amino acid cleaving enzyme): biochemical pActivity 5.76
- SAT1 (spermidine/spermine N1-acetyltransferase 1): biochemical pActivity 5.62
- TMPRSS2 (transmembrane serine protease 2): biochemical pActivity 5.87
